Organism: Drosophila melanogaster
Source: FlyBase phenotype annotations (phenotypic class, or the anatomical structure affected)

Genes whose perturbation gives this phenotype (61):
- Abi (Abelson interacting protein): Abi<Δ20> (third instar larval stage) PMID:21900504
- Adar (Adenosine deaminase acting on RNA): Adar<P> PMID:11254668
- aos (argos): aos<A254Δ15> PMID:1628618; aos<A254Δ5> PMID:1628618
- beta-Spec (beta Spectrin): β-Spec<G113> (somatic clone) PMID:21128303
- br (broad): br<2Bc-2> PMID:9581286; br<6> PMID:9485050
- bur (burgundy): bur<e10> PMID:16322525; bur<k07130> PMID:16322525
- CadN (Cadherin-N): CadN<M19> PMID:11395005; CadN<Δ14> PMID:16864799; CadN<M19> (larval stage, somatic clone) PMID:31175213; 1 more
- Dmtn (Dementin): Dmtn<e01970> PMID:23409049
- dock (dreadlocks): dock<04723> PMID:10595512; dock<04723> PMID:10848599; dock<unspecified> PMID:10399914; 4 more
- Dscam1 (Down syndrome cell adhesion molecule 1): Dscam1<20> (larval stage, somatic clone) PMID:32792493; Dscam1<20> (P-stage, somatic clone) PMID:32792493
- Dscam2 (Down syndrome cell adhesion molecule 2): Dscam2<null-1> PMID:25175881; Dscam2<unspecified> PMID:17554308; Dscam2<founder> PMID:25175881
- dsh (dishevelled): dsh<6> (adult stage) PMID:24303071; dsh<1> (P-stage) PMID:33113378
- eggroll (eggroll): eggroll<1> PMID:9382801
- elav (embryonic lethal abnormal vision): elav<ts1> PMID:3926976
- ey (eyeless): ey<D1Da> PMID:11153010
- fur (fused rhabdomeres): fur<1> PMID:1653316
- fz (frizzled): fz<15> (P-stage, somatic clone) PMID:33113378
- fz2 (frizzled 2): fz2<C1> (P-stage, somatic clone) PMID:33113378
- gl (glass): gl<60j> PMID:11343659
- gogo (golden goal): gogo<D869> (somatic clone) PMID:18341990; gogo<H1675> (somatic clone) PMID:22241840
- Gyf (Gigyf): Gyf<MI00455> PMID:26086452
- H217 (H217): H217<H217> (distal) PMID:9485050; H217<H217> PMID:9485050; H217<H217> (proximal) PMID:9485050
- Hem (HEM-protein): Hem<Δ2-6> PMID:10766742
- hth (homothorax): hth<GAL4.H> (somatic clone) PMID:21303851; hth<Meis1-P2> (somatic clone) PMID:21303851
- hts (hu li tai shao): hts<W532X> PMID:21128303; hts<null> (somatic clone) PMID:21128303
- InR (Insulin-like receptor): InR<ex15> (somatic clone) PMID:12702880
- Lar (Leukocyte-antigen-related-like): Lar<unspecified> PMID:21084592
- Liprin-alpha (Liprin-alpha): Liprin-α<oos> PMID:21084592
- Liprin-beta (Liprin-beta): Liprin-β<Δ51> PMID:21084592; Liprin-β<Δ83> PMID:21084592
- lz (lozenge): lz<s> PMID:8923295
- Moe (Moesin): Moe<G0323> (third instar larval stage) PMID:23544124; Moe<G0415> (third instar larval stage) PMID:23544124
- msn (misshapen): msn<102> (somatic clone) PMID:10595512; msn<03349> PMID:10595512
- N (Notch): N<fa-g62> PMID:1900884; N<nd-3> PMID:10774724; N<fa-fx> PMID:1900884; 1 more
- Nlg4 (Neuroligin 4): Nlg4<KO10> (adult stage) PMID:28366281
- not (non-stop): not<unspecified> PMID:11182084
- Nrx-1 (Neurexin 1): Nrx-1<273> (adult stage) PMID:28366281; Nrx-1<Δ83> (adult stage) PMID:28366281; Nrx-1<273> (pupal stage, somatic clone) PMID:28366281; 1 more
- otk (off-track): otk<3> (somatic clone) PMID:15456725
- Pak (p21-activated kinase): Pak<6> PMID:10399914; Pak<11> PMID:10399914; Pak<4> PMID:10399914
- pk (prickle): pk<sple-1> (P-stage) PMID:33113378; pk<1> (P-stage) PMID:33113378
- PlexA (Plexin A): PlexA<22> (P-stage) PMID:38738602; PlexA<MB09499> (P-stage) PMID:38738602
- Ptp69D (Protein tyrosine phosphatase 69D): Ptp69D<unspecified> PMID:10230791; Ptp69D<H24> (somatic clone) PMID:10648243; Ptp69D<1> (somatic clone) PMID:10230791
- rdgA (retinal degeneration A): rdgA<LS4> (distal)
- robo3 (roundabout 3): robo3<3> PMID:21490297; robo3<3> (somatic clone) PMID:21490297
- sd-2 (sd-2): sd-2<16> (somatic clone) PMID:14504225
- sd-9 (sd-9): sd-9<28> (somatic clone) PMID:14504225
- Sec15 (Secretory 15): Sec15<1> (somatic clone) PMID:15848801
- sev (sevenless): sev<14> (larval stage) PMID:31175213; sev<14> (pupal stage) PMID:31175213
- Shmt (Serine hydroxymethyl transferase): Shmt<m3-5> (larval stage) PMID:36896963
- shot (short stop): shot<3> (adult stage) PMID:31718774
- sli (slit): sli<k04807b> (P-stage) PMID:31606342; sli<k04807b> (adult stage) PMID:31606342; sli<k04807b> (third instar larval stage) PMID:31606342
- so (sine oculis): so<unspecified> PMID:6402394
- spongecake (spongecake): spongecake<1> PMID:9382801
- stan (starry night): stan<frz3> (P-stage) PMID:33113378
- svp (seven up): svp<sd-22> (somatic clone) PMID:14504225
- sws (swiss cheese): sws<1> PMID:26634819
- Tet (Ten-Eleven Translocation (TET) family protein): Tet<null> (larval stage) PMID:26816380
- vam: vam<KS74>; vam<KS74> PMID:3090215
- Vang (Van Gogh): Vang<stbm-6> (P-stage) PMID:33113378
- Vav (Vav guanine nucleotide exchange factor): Vav<G0147> (third instar larval stage) PMID:20147552; Vav<1> (third instar larval stage) PMID:20147552
- wgn (wengen): wgn<22> (third instar larval stage) PMID:23544124; wgn<e00637> (third instar larval stage) PMID:23544124
- Wnt10 (Wnt oncogene analog 10): Wnt10<1F> (P-stage) PMID:33113378

Further genes annotated to more specific terms (7):
seq, loaf, erm, Sema1a, Lrrk, vvl, Smox

Phenotype: medulla
The second optic neuropil, sandwiched between the lamina and the lobula complex. It is divided into 10 layers: 1-6 make up the outer (distal) medulla, the seventh (or serpentine) layer exhibits a distinct architecture and layers 8-10 make up the inner (proximal) medulla (Ito et al., 2014).
Identifier: FBbt:00003748
Synonyms: ME; Med; optic medulla
Parent terms: is a anterior ectoderm derivative; is a synaptic neuropil domain; part of adult optic lobe
Child terms with annotated genes: adult medulla neuropil associated glial cell (2); medulla layer (10)
